negative regulation of glomerular filtration by angiotensin
Rattus norvegicus, Gene Ontology annotations

The process in which angiotensin directly decreases the rate of glomerular filtration in the kidney. Glomerular filtration is the process whereby blood is filtered by the glomerulus into the renal tubule.

Identifier: GO:0003106
Parent terms: is a negative regulation of renal output by angiotensin; part of negative regulation of glomerular filtration
Aspect: biological process
Evidence codes: IMP mutant phenotype

Genes annotated directly (1):
- Cyba (cytochrome b-245 alpha chain): involved in, IMP PMID:17220186
